# ATPase-coupled monoatomic cation transmembrane transporter activity

Organism: Drosophila melanogaster
Source: Gene Ontology annotations
Aspect: molecular function
Evidence codes: IEA electronic annotation

Enables the transfer of a solute or solutes from one side of a membrane to the other according to the reaction: ATP + H2O + cation(out) = ADP + phosphate + cation(in).

Genes annotated directly (2):
- anne (anne boleyn): enables, IEA
- ATP7 (ATP7): enables, IEA

Further genes annotated to more specific terms (38):
Vha68-1, SERCA, VhaAC39-2, l(2)k05819, SPoCk, VhaPPA1-1, Vha68-2, Vha16-5, Vha14-1, Vha26, Vha13, Vha100-3, Vha16-2, Vha100-5, Vha14-2, Vha44, Vha16-4, VhaM9.7-d, JYalpha, Vha55, Vha36-1, Vha100-4, Vha16-3, Vha36-3, VhaM9.7-b,
VhaSFD, Vha16-1, VhaM9.7-a, Vha100-2, Atpalpha, VhaAC39-1, CG15719, Vha100-1, PMCA, VhaM9.7-c, Vha36-2, VhaPPA1-2, Vha68-3

Identifier: GO:0019829
Synonyms: ATP-dependent cation transmembrane transporter activity; cation-transporting ATPase activity
Parent terms: is a monoatomic cation transmembrane transporter activity; is a active monoatomic ion transmembrane transporter activity; is a ATPase-coupled transmembrane transporter activity
Child terms with annotated genes: P-type calcium transporter activity (3); P-type sodium transporter activity (2); P-type potassium transmembrane transporter activity (2); P-type magnesium transporter activity (1); proton-transporting ATPase activity, rotational mechanism (32); P-type monovalent copper transporter activity (1); P-type manganese transporter activity (1)
